Gene set: NIM1K IDG kinase ARCHS4 coexpression
Species: Homo sapiens
Database: Enrichr library ARCHS4 IDG Coexp
Set type: genes whose expression correlates most with the named gene across public RNA-seq samples
Resource: http://amp.pharm.mssm.edu/archs4

Genes (299):
ABC7-42404400C24.1, AC016712.1, AC073065.3, AC083899.1, AC110926.4, AC111200.2, AC129778.2, AC156455.2, ACBD7, ACOXL, ADAMTS4, ADAMTSL3, ADGRD2, AFMID, AL353898.1, AL354828.2, AL365202.1, AMD1P4, ANKRD36B, AP005901.1, AP006285.1, AP006285.2, AP1S3, AP4S1, ASB18,
ASPA, ASRGL1, ATCAY, ATP1A4, ATP6AP1L, ATP6V0D2, BEX1, BNIP3P28, BNIP3P37, C1orf167, C2orf81, C2orf92, C4orf36, CA5A, CACNG8, CATSPER2, CATSPERG, CCDC30, CCNB3P1, CDH18, CDKL5, CEP126, CFAP74, CFAP92, CFAP97D1,
CH17-472G23.2, CHRNA7, CHST12, CMB9-22P13.1, CMC2, CNBD2, CNTNAP3, CORIN, CRPPA, CRX, CSTPP1, CTB-167G5.6, CTC-281F24.3, CTD-2026D20.3, CTD-2245F17.3, CTD-2521M24.4, CTD-2542C24.2, CYP3A43, DDX25, DISP2, DMC1, DOCK8-AS1, DYNC2LI1, DZANK1, EFCAB3,
EFCAB5, ETFBKMT, F2RL3, FAAP24, FAM221A, FBXL18, FBXL20, FBXO43, FBXO48, FOXL2NB, FRMPD1, FRMPD3, FRRS1L, GALR1, GLIPR1L2, GPR155, GTF2IP7, GTF2IRD2, GUSBP2, GYG2P1, HAP1, HCAR1, HERC2P5, HERC2P8, HINFP,
HMGB1P39, HSP90AB7P, HTR3B, HYKK, HYPK, IARS2P1, IBA57, IFT22, IHO1, IRAK1BP1, IZUMO2, KATNAL2, KB-1980E6.2, KCNG4, KCNV1, KCTD19, KIF6, KIR3DX1, LANCL3, LINC02210, LINC03042, LPO, LRRC36, LRRC49, LRRC57,
LRRC74B, LYPD5, MAP3K13, MAS1, MCF2L2, MDS2, MED15P9, MEIOC, METTL6, MGAT4C, MKRN9P, MOGAT3, MORN3, MOV10L1, MPLKIP, MPV17L, MRLN, MRPS17P1, MSANTD1, MTCO1P25, MTND4P30, MYCBPAP, MYO3B, NCMAP, NEK5,
NICN1, NOS2P3, NPAP1, NUGGC, OLA1P2, OLA1P3, OPHN1, OPRM1, OR6K1P, OR7D2, OTUD6A, P2RX5-TAX1BP3, PAAF1, PAK3, PAQR7, PCDH11Y, PCDHA4, PCDHA9, PCDHB1, PCDHGA6, PDCD6IPP2, PDE11A, PDE4C, PGBD4, PKD1L2,
PLA2G4C, POLN, PPP5D1P, PRR19, PRSS27, PSMD10P2, PSMG4, PTCHD1, PTGES3L, PTGR2, RAD9B, RGPD5, RILPL1, RNF222, RNFT2, RP1-296G17.3, RP1-34L19.1, RP11-1016B18.1, RP11-15G8.1, RP11-169L17.3, RP11-270M14.1, RP11-286N22.8, RP11-2I17.1, RP11-307A17.2, RP11-339B9.1,
RP11-348H3.2, RP11-364B6.2, RP11-484L7.1, RP11-484L7.2, RP11-515E23.1, RP11-52B19.10, RP11-551L14.4, RP11-570L14.1, RP11-586D19.1, RP11-597G23.1, RP11-648O15.1, RP11-77H9.1, RP11-804M7.1, RP13-198D9.4, RP4-701O16.5, RP5-1000K24.2, RPP14, RPS6KA5, RSKR, SCRG1, SLC14A2, SLC25A16, SLC26A8, SLC30A2, SLC35E3,
SLC37A3, SLC52A1, SLC9A4, SLIRP-OT1, SNTG1, SPATA6L, SPINK9, SPIRE2, SPRYD4, SRGAP3, SSTR2, STOML1, SUZ12P1, SVOP, TAS2R4, TFAP4, THSD7A, TLCD2, TLL2, TMEM105, TMEM116, TMEM192, TMEM213, TMEM266, TMPRSS11BNL,
TOGARAM2, TPTE2P2, TRAPPC2B, TRIM73, TRMT9B, TSGA13, TSLIG3C, TUBA1A, UNC79, UQCRHL, USHBP1, WNT9B, XKR4, XKR9, XPNPEP3, YWHAQP5, ZBTB25, ZBTB8A, ZBTB8B, ZCWPW2, ZDHHC15, ZNF283, ZNF320, ZNF333, ZNF382,
ZNF396, ZNF470, ZNF506, ZNF519, ZNF527, ZNF548, ZNF556, ZNF662, ZNF665, ZNF674, ZNF70, ZNF713, ZNF716, ZNF774, ZNF785, ZNF788P, ZNF791, ZNF793, ZNF8, ZNF835, ZNF891, ZNF90P3, ZNF969P, ZNF99
